Phenotype: Spatulate thumbs
Species: Homo sapiens
Database: Human Phenotype Ontology gene annotations
Description: Spoon-shaped, broad thumbs.
Identifier: HP:0001222
Synonyms: Spoon shaped thumbs
Parent terms: is a Broad thumb

Genes with this phenotype in their diseases (4):
- B3GALT6 (beta-1,3-galactosyltransferase 6): Ehlers-Danlos syndrome, spondylodysplastic type, 2 (OMIM:615349, 3/4); spondyloepimetaphyseal dysplasia with joint laxity, type 1, with or without fractures (OMIM:271640, 3/6)
- B3GAT3 (beta-1,3-glucuronyltransferase 3): Larsen-like syndrome, B3GAT3 type (OMIM:245600)
- CHST3 (carbohydrate sulfotransferase 3): Larsen-like syndrome, B3GAT3 type (OMIM:245600)
- FLNB (filamin B): Larsen syndrome (OMIM:150250, 17/18)
